histone H3K79 trimethyltransferase activity
Sus scrofa, Gene Ontology annotations

Catalysis of the reaction: L-lysyl79-[histone H3] + 3 S-adenosyl-L-methionine = 3 H+ + N6,N6,N6-trimethyl-L-lysyl79-[histone H3] + 3 S-adenosyl-L-homocysteine. This reaction is the successive addition of up to three methyl group to the lysine residue at position 79 of the histone H3 protein, producing H3K79me3.

Identifier: GO:0140956
Synonyms: histone H3K79 trimethylase activity; histone lysine N-trimethyltransferase activity (H3-K79 specific); histone trimethylase activity (H3-K79 specific); histone trimethyltransferase activity (H3-K79 specific); histone-H3K79 trimethyltransferase activity
Parent terms: is a histone H3K79 methyltransferase activity
Aspect: molecular function
Evidence codes: IEA electronic annotation

Genes annotated directly (1):
- DOT1L (DOT1 like histone lysine methyltransferase): enables, IEA
